Curated Gene Ontology annotations of one organism
Evidence codes: ISS sequence or structural similarity

mitochondrial inner membrane (cellular component, GO:0005743)
- MT-CYB (Cytochrome b): located in, ISS

Organism: Eospalax rufescens
